# spk-1

Organism: Caenorhabditis elegans
Source: WormEnrichr library PPI Hubs BioGRID 2018
Set type: interaction partners of the named gene

Genes (30):
apc-11, arf-1, bir-1, cdc-26, cey-2, clpf-1, ddl-2, elb-1, F33D11.10, fars-3, gars-1, gei-4, hsp-90, iff-1, imb-2, memi-3, nhr-111, npp-2, npp-20, npp-7, npp-8, nurf-1, obr-4, pas-2, slfl-5,
T04A8.7, tac-1, trpp-3, ttc-17, znf-207
